GO term: positive regulation of telomere maintenance via telomerase
Species: Mus musculus
Database: Gene Ontology annotations
Description: Any process that activates or increases the frequency, rate or extent of the addition of telomeric repeats by telomerase.
Identifier: GO:0032212
Synonyms: up regulation of telomere maintenance via telomerase activity; up-regulation of telomere maintenance via telomerase activity; upregulation of telomere maintenance via telomerase activity
Parent terms: is a regulation of telomere maintenance via telomerase; is a positive regulation of telomere maintenance via telomere lengthening; is a positive regulation of DNA biosynthetic process
Regulates: positively regulates telomere maintenance via telomerase
Aspect: biological process
Evidence codes: IEA electronic annotation; IMP mutant phenotype; ISO sequence orthology; NAS non-traceable author statement

Genes annotated directly (11):
- Atm (ataxia telangiectasia mutated): involved in, IMP PMID:26586427
- Atr (ataxia telangiectasia and Rad3 related): involved in, IMP PMID:26586427
- Ctnnb1 (catenin beta 1): acts upstream of, IMP (occurs in embryonic stem cell) PMID:22723415
- Dkc1 (dyskeratosis congenita 1, dyskerin): acts upstream of, ISO | acts upstream of or within, IMP PMID:15240872
- Fbxo4 (F-box protein 4): involved in, IEA; ISO
- Hnrnpa1 (heterogeneous nuclear ribonucleoprotein A1): involved in, IEA
- Hnrnpd (heterogeneous nuclear ribonucleoprotein D): acts upstream of, IMP PMID:22633954
- Ptges3 (prostaglandin E synthase 3): involved in, IEA; ISO
- Terc (telomerase RNA component): acts upstream of or within, IMP (positively regulates telomere maintenance via telomerase) PMID:17982445
- Tnks (tankyrase, TRF1-interacting ankyrin-related ADP-ribose polymerase): involved in, IEA; ISO
- Wnt3a (WNT family member 3A): acts upstream of, NAS (part of positive regulation of telomere maintenance via telomerase) PMID:22723415

Genes annotated directly: acts upstream of, ISO (10):
Cct2 Cct3 Cct4 Cct5 Cct6a Cct7 Cct8 Naf1 Tcp1 Wrap53

Genes annotated directly: involved in, ISO (4):
Gch1, Pot1a, Pot1b, Parn
